# NR1H3 (nuclear receptor subfamily 1 group H member 3)

Organism: Homo sapiens
Source: ChEA3, ARCHS4 co-expression library
Content: the 300 genes whose expression follows the factor's most closely across public RNA-seq samples

Co-expressed genes (300):
GM2A, CTSZ, ACP5, CYP27A1, CD68, SLC15A3, CAPG, PLA2G7, CTSB, CTSD, LILRB4, MMP9, SLAMF8, GRN, EMILIN2, TM4SF19, IFI30, PSAP, FTL, CREG1, MAN2B1, C1QA, LHFPL2, GPNMB, CTSL,
FPR3, LAMP1, FCGRT, PLEKHO2, PLD3, MSR1, SIGLEC1, DCSTAMP, LGMN, FUCA1, CHIT1, C1QC, MARCO, RAB7B, GNS, KIAA0930, LIPA, SIRPA, HEXB, SRC, NPL, CD163, ADAMDEC1, MGAT1, PILRA,
HK3, CEBPB, CCR5, LGALS9, ABCD1, CMKLR1, SQOR, SLC49A3, APOC1, FLVCR2, TYMP, LILRB5, APOE, FTH1, AMPD3, TNS3, TYROBP, C5AR1, FBP1, TM4SF19-DYNLT2B, SLC43A2, CD84, CCR1, OSCAR, STAB1,
CTSH, NPC2, CYBB, CD14, PLXND1, SLC37A2, SNX10, FAM20C, TBC1D2, PLAUR, HMOX1, HSD3B7, KCNN4, GRINA, ASAH1, GAA, SLC7A7, DRAM1, TSPAN4, ICAM1, PI4K2A, CEBPA, TCIRG1, LACC1, MGLL,
PLEKHM2, NUCB1, CTSS, RAPGEF1, TNIP1, TFEC, TDP2, FOLR2, ITGB2, ABHD12, UNC93B1, LPL, PFKFB3, MYO9B, IL1RN, LILRB1, IRF5, ACSL1, LACTB, MSC, IL4I1, ENG, LILRA3, BCAP31, C2,
CLCN7, ANPEP, SLAMF7, FNIP2, RNASE1, OCSTAMP, BRI3, CLEC5A, FCER1G, CCL7, LAP3, CSTB, CYBA, NCEH1, ADA2, VAC14, ARHGEF10L, SEMA6B, NINJ1, TOM1, RENBP, GPR84, MAFB, CD274, PGD,
PLEKHO1, SLC26A11, CSF1, MS4A4A, CCL8, AGPAT2, GRAMD1A, FERMT3, RNF130, SLC29A3, TNFRSF14, NFKBIE, OSGIN1, CLDN23, LGALS3, SLCO2B1, SDC2, ARAP1, ARHGAP31, TMBIM1, RAB20, SLC39A8, IGSF6, TRPV2, CD163L1,
LILRB2, ACO1, LAPTM5, NCKAP1L, HEXA, METRNL, TPRA1, TCN2, TMEM51, SCPEP1, TDRD6, PIK3AP1, IFNGR2, MREG, SLC2A6, GPR68, HLX, CYP1B1, ARHGEF11, CORO1B, SLC31A2, CSF1R, ZMYND15, NFKB2, PPIF,
LAIR1, SLC36A1, TMEM150B, SPHK1, CD40, MMP14, SELENOP, AIFM2, HLA-DRB1, OLFML2B, ATP6AP1, DNASE2, NAGLU, FKBP15, OGFR, ITGAX, HCK, FUOM, CD4, HK2, SDS, SRXN1, CXCL16, ATP6V0D2, ALDH2,
CHMP4B, ADAP2, CTSA, SPSB1, ADRA2B, SOCS3, IDO1, SIGLEC9, NECTIN2, ZNF385A, CYB561A3, TNFRSF1B, RNF19B, CD81, WDR81, ATP6V1B2, MRAS, CHST11, NCF2, SLC43A3, SLC16A3, MS4A7, GPX4, GSN, KCNA10,
ITGAM, MRC1, TNFSF13, NRP2, TNFAIP2, AIF1, CYFIP1, PARP12, SNX8, ALAS1, SPI1, M6PR, GLMP, COL23A1, SLC28A3, RAB5C, SOD2, GPX1, PCK2, LIMK1, RETSAT, TRIP10, ACADVL, RILP, GPD1,
MMP19, RASSF4, BCL3, PNKD, PIK3R5, DNASE2B, MNMIP1, DPP7, ACSS2, MCRIP2, HNMT, NRROS, APOL3, ATP13A3, SIGLEC7, AP1B1, HS3ST2, PIM3, P2RX7, LY96, IL18BP, MFSD12, AOC3, GLA, ANXA11
